Organism: Homo sapiens
Source: Gene Ontology annotations
Aspect: biological process
Evidence codes: IDA direct assay

Genes annotated directly (1):
- PADI2 (peptidyl arginine deiminase 2): involved in, IDA PMID:18645041

Further genes annotated to more specific terms (2):
CCL2, KLRK1

GO term: negative regulation of lymphocyte chemotaxis
Any process that stops, prevents or reduces the frequency, rate or extent of lymphocyte chemotaxis.
Identifier: GO:1901624
Synonyms: down regulation of lymphocyte chemotaxis; down-regulation of lymphocyte chemotaxis; downregulation of lymphocyte chemotaxis
Parent terms: is a negative regulation of leukocyte chemotaxis; is a regulation of lymphocyte chemotaxis; is a negative regulation of lymphocyte migration
Regulates: negatively regulates lymphocyte chemotaxis
Child terms with annotated genes: negative regulation of natural killer cell chemotaxis (2)
